Organism: Homo sapiens
Source: Harmonizome dataset DISEASES Text-mining Gene-Disease Association Evidence Scores
Set type: disease
Association: gene-disease associations from automated text-mining of biomedical literature
Measurement: association by text-mining

Genes (83):
ESR1 LIMD2 CCDC170 RNF146 GPER1 ZBTB10 ORAI3 S1PR4 APOBEC3A COX11 NDUFC2 MT1H ST8SIA1 WNT5A AR SLC4A7 ERBB2 MT1E APOBEC3B RAD51B PLAAT4 PGR MT1G AHR FOXA1
TOX3 HAT1 BCAR1 CLPTM1L S1PR2 LSP1 DPAGT1 MAP3K1 ESRRA ETS1 MAGEA4 ELOVL4 SPHK2 KIF11 MDM4 ORAI1 ACSL1 KLK4 TRPV6 CEBPD ORAI2 OCA2 WNT2 TXNL1 KRT17
CREB1 CDC25C BIRC5 CTSD PSCA CTCF TLE3 PRDX1 IGF1 HDAC6 FOXC1 WWOX EGFR FGFR2 CD82 TOP2A BRCA1 CCND1 TERT LATS1 SPHK1 MSN CCNE1 RELA AKT1
NOTCH2 CXCR1 NOTCH2NLA PIP IGFBP3 TGFBR2 ANXA2 NEUROD1

Set: estrogen-receptor negative breast cancer
